Organism: Homo sapiens
Source: Gene Ontology annotations
Aspect: molecular function
Evidence codes: IBA biological aspect of ancestor; IDA direct assay; IEA electronic annotation; IMP mutant phenotype; ISS sequence or structural similarity; TAS traceable author statement

Genes annotated directly (2):
- ACHE: enables, IDA PMID:1517212; IMP PMID:1517212; TAS; IEA; 1 more
- BCHE (butyrylcholinesterase): enables, ISS; IBA; IEA

GO term: acetylcholinesterase activity
Catalysis of the reaction: acetylcholine + H2O = choline + acetate.
Identifier: GO:0003990
Parent terms: is a cholinesterase activity
